# BAD-BCL-2 complex

Organism: Homo sapiens
Source: Enrichr library Jensen COMPARTMENTS
Set type: proteins located in a subcellular compartment
Resource: http://compartments.jensenlab.org/

Genes (32):
- ADM (adrenomedullin)
- ATP5ME (ATP synthase membrane subunit e)
- ATP5PF (ATP synthase peripheral stalk subunit F6)
- BAX (BCL2 associated X, apoptosis regulator)
- BBC3 (BCL2 binding component 3)
- BCL2L1 (BCL2 like 1)
- CA2 (carbonic anhydrase 2)
- CASP3 (caspase 3)
- COX5B (cytochrome c oxidase subunit 5B)
- COX7A2 (cytochrome c oxidase subunit 7A2)
- ESR2 (estrogen receptor 2)
- MAP3K12 (mitogen-activated protein kinase kinase kinase 12)
- MT-ND1 (mitochondrially encoded NADH dehydrogenase 1)
- NDUFA1 (NADH:ubiquinone oxidoreductase subunit A1)
- NDUFB2 (NADH:ubiquinone oxidoreductase subunit B2)
- PPP2R5C (protein phosphatase 2 regulatory subunit B'gamma)
- PSMA3 (proteasome 20S subunit alpha 3)
- PSMA7 (proteasome 20S subunit alpha 7)
- PSMB1 (proteasome 20S subunit beta 1)
- PSMB6 (proteasome 20S subunit beta 6)
- PSMB7 (proteasome 20S subunit beta 7)
- PSMC2 (proteasome 26S subunit, ATPase 2)
- PSMC5 (proteasome 26S subunit, ATPase 5)
- SFN (stratifin)
- SLC6A4 (solute carrier family 6 member 4)
- TECR (trans-2,3-enoyl-CoA reductase)
- UBE2A (ubiquitin conjugating enzyme E2 A)
- UFC1 (ubiquitin-fold modifier conjugating enzyme 1)
- UQCR10 (ubiquinol-cytochrome c reductase, complex III subunit X)
- UQCRQ (ubiquinol-cytochrome c reductase complex III subunit VII)
- USP14 (ubiquitin specific peptidase 14)
- YWHAZ (tyrosine 3-monooxygenase/tryptophan 5-monooxygenase activation protein zeta)
